Organism: Homo sapiens
Source: Gene Ontology annotations
Aspect: cellular component
Evidence codes: IEA electronic annotation

Genes annotated directly (3):
- ADCY10 (adenylate cyclase 10): located in, IEA
- PAFAH1B1 (platelet activating factor acetylhydrolase 1b regulatory subunit 1): located in, IEA
- DISC1 (DISC1 scaffold protein): located in, IEA

GO term: central region of growth cone
The center of the migrating motile tip of a growing nerve cell axon or dendrite.
Identifier: GO:0090724
Parent terms: is a cellular anatomical structure; part of growth cone
